PSEN1
Homo sapiens, miEAA, NPInter mature

microRNAs (70):
hsa-miR-106a-3p hsa-miR-106b-3p hsa-miR-1183 hsa-miR-1208 hsa-miR-1226-3p hsa-miR-1294 hsa-miR-1299 hsa-miR-130a-3p hsa-miR-141-3p hsa-miR-150-3p hsa-miR-154-3p hsa-miR-17-3p hsa-miR-200a-3p hsa-miR-200b-3p hsa-miR-200b-5p hsa-miR-200c-3p hsa-miR-20a-3p hsa-miR-20b-3p hsa-miR-210-3p hsa-miR-2114-3p hsa-miR-2116-3p hsa-miR-27a-3p hsa-miR-27b-3p hsa-miR-29b-2-5p hsa-miR-29c-3p
hsa-miR-302a-3p hsa-miR-302b-3p hsa-miR-302c-3p hsa-miR-302d-3p hsa-miR-302e hsa-miR-3138 hsa-miR-3188 hsa-miR-3190-5p hsa-miR-323a-3p hsa-miR-323b-3p hsa-miR-330-3p hsa-miR-33a-3p hsa-miR-372-3p hsa-miR-373-3p hsa-miR-4258 hsa-miR-4287 hsa-miR-429 hsa-miR-4303 hsa-miR-452-3p hsa-miR-4676-3p hsa-miR-485-3p hsa-miR-487a-3p hsa-miR-513a-3p hsa-miR-519d-3p hsa-miR-520a-3p
hsa-miR-520b-3p hsa-miR-520c-3p hsa-miR-520d-3p hsa-miR-520e-3p hsa-miR-520f-3p hsa-miR-524-3p hsa-miR-526b-3p hsa-miR-532-3p hsa-miR-548p hsa-miR-570-3p hsa-miR-576-3p hsa-miR-589-3p hsa-miR-616-3p hsa-miR-629-3p hsa-miR-644a hsa-miR-7-2-3p hsa-miR-758-3p hsa-miR-876-3p hsa-miR-892c-3p hsa-miR-93-3p
